SLC30A5
Homo sapiens, Enrichr library BioPlex 2017

Set type: proteins that physically interact with the named protein or belong to its complex
Resource: http://bioplex.hms.harvard.edu/

Genes (17):
IL1R2, TPRA1, SPPL2B, MAS1, CD79B, CD83, CSGALNACT2, CLPSL1, B3GNT3, IPPK, DPEP1, CHRNA9, FPR2, FUT3, CYB5D2, CD70, RIC3
